# fistula

Organism: Homo sapiens
Source: Harmonizome dataset GeneRIF Biological Term Annotations
Set type: biological term
Association: gene-biological term associations from literature-supported statements describing functions of genes
Measurement: association by literature curation

Genes (23):
- MMP3 (matrix metallopeptidase 3)
- ALB (albumin)
- CELA3B (chymotrypsin like elastase 3B)
- PROCR (protein C receptor)
- PTX3 (pentraxin 3)
- IL6 (interleukin 6)
- MMP1 (matrix metallopeptidase 1)
- LPP (LIM domain containing preferred translocation partner in lipoma)
- TGFB1 (transforming growth factor beta 1)
- MMP2 (matrix metallopeptidase 2)
- MMP14 (matrix metallopeptidase 14)
- GH1 (growth hormone 1)
- PRSS2 (serine protease 2)
- FOXF1 (forkhead box F1)
- ETS1 (ETS proto-oncogene 1, transcription factor)
- SERPINE1 (serpin family E member 1)
- SHH (sonic hedgehog signaling molecule)
- HMOX1 (heme oxygenase 1)
- CTLA4 (cytotoxic T-lymphocyte associated protein 4)
- NOD2 (nucleotide binding oligomerization domain containing 2)
- PTGDS (prostaglandin D2 synthase)
- MMP9 (matrix metallopeptidase 9)
- CDKAL1 (CDKAL1 threonylcarbamoyladenosine tRNA methylthiotransferase)
